Organism: Homo sapiens
Source: miEAA, NPInter mature

microRNAs (1):
- hsa-miR-221-3p

microRNA set: EIF4G3
